Organism: Homo sapiens
Source: Harmonizome dataset GeneRIF Biological Term Annotations
Set type: biological term
Association: gene-biological term associations from literature-supported statements describing functions of genes
Measurement: association by literature curation

Genes (38):
AKT1 AR BRCA1 CBL CDK1 CFL1 CLU CTSB E2F1 EGF ELN GCG GH1 GHR GHRL IFNG IGF1 IGF1R IGFBP1 IGFBP3 IL6 MDM2 NR3C2 PRDX2 PTK2
RB1 REST S100A11 SCT SP1 STAT1 STAT3 STAT5A STAT5B TNF TP53 TWIST1 WT1

Gene set: factori
